Set: ZBTB7A
Species: Homo sapiens
Database: Enrichr library Transcription Factor PPIs
Set type: proteins that physically interact with the named protein or belong to its complex

Genes (29):
- BCOR (BCL6 corepressor)
- CDK1 (cyclin dependent kinase 1)
- CEBPB (CCAAT enhancer binding protein beta)
- EEF1A1 (eukaryotic translation elongation factor 1 alpha 1)
- GSK3B (glycogen synthase kinase 3 beta)
- HDAC1 (histone deacetylase 1)
- HDAC2 (histone deacetylase 2)
- HDAC3 (histone deacetylase 3)
- MAPK14 (mitogen-activated protein kinase 14)
- NCOR1 (nuclear receptor corepressor 1)
- NCOR2 (nuclear receptor corepressor 2)
- NFKBIA (NFKB inhibitor alpha)
- PRKG1 (protein kinase cGMP-dependent 1)
- RB1 (RB transcriptional corepressor 1)
- RELA (RELA proto-oncogene, NF-kB subunit)
- SIN3A (SIN3 transcription regulator family member A)
- SIRT1 (sirtuin 1)
- SP1 (Sp1 transcription factor)
- SP3 (Sp3 transcription factor)
- SP4 (Sp4 transcription factor)
- SREBF1 (sterol regulatory element binding transcription factor 1)
- SUMO1 (small ubiquitin like modifier 1)
- SUMO2 (small ubiquitin like modifier 2)
- TAT (tyrosine aminotransferase)
- TFAP4 (transcription factor AP-4)
- TP53 (tumor protein p53)
- UTP20 (UTP20 small subunit processome component)
- ZBTB7B (zinc finger and BTB domain containing 7B)
- ZMYND8 (zinc finger MYND-type containing 8)
